Organism: Mus musculus
Source: Enrichr library MGI Mammalian Phenotype Level 4 2024
Set type: genes associated with a phenotype
Resource: http://www.informatics.jax.org/

Genes (10):
Cbs Slk Cxxc4 Nipbl Fbxl12 Plac1 Hdac8 Colgalt1 Alkbh1 Ggnbp2

Set: Abnormal Placenta Junctional Zone Morphology MP:0008957
